Organism: Homo sapiens
Source: Harmonizome dataset HMDB Metabolites of Enzymes
Set type: metabolite
Association: protein-metabolite associations by manual literature curation
Measurement: association by literature curation

Genes (42):
- PLTP (phospholipid transfer protein)
- ATP8B1 (ATPase phospholipid transporting 8B1)
- ATP9A (ATPase phospholipid transporting 9A)
- ATP8B3 (ATPase phospholipid transporting 8B3)
- PLSCR3 (phospholipid scramblase 3)
- PLD4 (phospholipase D family member 4)
- ATP10A (ATPase phospholipid transporting 10A (putative))
- PLSCR2 (phospholipid scramblase 2)
- ATP8A2 (ATPase phospholipid transporting 8A2)
- ABHD4 (abhydrolase domain containing 4, N-acyl phospholipase B)
- PLA2G4B (phospholipase A2 group IVB)
- PLA2G4A (phospholipase A2 group IVA)
- PISD (phosphatidylserine decarboxylase)
- PLA2G6 (phospholipase A2 group VI)
- PLD3 (phospholipase D family member 3)
- ATP11A (ATPase phospholipid transporting 11A)
- PEMT (phosphatidylethanolamine N-methyltransferase)
- PEBP4 (phosphatidylethanolamine binding protein 4)
- PLA2G10 (phospholipase A2 group X)
- PEBP1 (phosphatidylethanolamine binding protein 1)
- PLD2 (phospholipase D2)
- PLSCR4 (phospholipid scramblase 4)
- PLSCR5 (phospholipid scramblase family member 5)
- PLA2G1B (phospholipase A2 group IB)
- ATP8A1 (ATPase phospholipid transporting 8A1)
- PLA2G2F (phospholipase A2 group IIF)
- PLA2G2E (phospholipase A2 group IIE)
- PLD1 (phospholipase D1)
- NAPEPLD (N-acyl phosphatidylethanolamine phospholipase D)
- PLA2G3 (phospholipase A2 group III)
- ATP8B4 (ATPase phospholipid transporting 8B4 (putative))
- PLA2G12B (phospholipase A2 group XIIB)
- CEPT1 (choline/ethanolamine phosphotransferase 1)
- ATP11B (ATPase phospholipid transporting 11B (putative))
- SELENOI (selenoprotein I)
- PLSCR1 (phospholipid scramblase 1)
- ATP10D (ATPase phospholipid transporting 10D (putative))
- PLA2G2D (phospholipase A2 group IID)
- ATP8B2 (ATPase phospholipid transporting 8B2)
- ATP11C (ATPase phospholipid transporting 11C (ATP11C blood group))
- PLA2G5 (phospholipase A2 group V)
- ATP10B (ATPase phospholipid transporting 10B (putative))

Set: PE(18:3(9Z,12Z,15Z)/22:5(7Z,10Z,13Z,16Z,19Z))
Link: http://www.hmdb.ca/metabolites/HMDB09176
